UDP-glucosyltransferase activity
Drosophila melanogaster, Gene Ontology annotations

Catalysis of the transfer of a glucosyl group from UDP-glucose to an acceptor molecule.

Identifier: GO:0035251
Parent terms: is a UDP-glycosyltransferase activity; is a glucosyltransferase activity
Child terms with annotated genes: alpha,alpha-trehalose-phosphate synthase (UDP-forming) activity (1); UDP-glucose:glycoprotein glucosyltransferase activity (1); alpha-1,4-glucan glucosyltransferase (UDP-glucose donor) activity (1); dolichyl-phosphate beta-glucosyltransferase activity (1); ceramide glucosyltransferase activity (1); glycogenin glucosyltransferase activity (1); EGF-domain serine glucosyltransferase activity (2)
Aspect: molecular function
Evidence codes: IBA biological aspect of ancestor; IDA direct assay

Genes annotated directly (2):
- rumi (rumi): enables, IDA PMID:27428513; IBA
- CG31139 (uncharacterized protein): enables, IBA

Further genes annotated to more specific terms (6):
Uggt, Glys, Tps1, wol, Gyg, GlcT
